H2BC12 (Homo sapiens): relations recorded in MSigDB transcription factor motif sets

H2BC12 has its expression controlled by E2F1; E2F4; POU2F1; RB1; TFDP1; TFDP2.